oxidoreductase activity, acting on a sulfur group of donors, NAD(P) as acceptor
Homo sapiens, Gene Ontology annotations

Catalysis of an oxidation-reduction (redox) reaction in which a sulfur-containing group acts as a hydrogen or electron donor and reduces NAD or NADP.

Identifier: GO:0016668
Synonyms: oxidoreductase activity, acting on NADH or NADPH, disulfide as acceptor; oxidoreductase activity, acting on NADH or NADPH, disulphide as acceptor; oxidoreductase activity, acting on sulphur group of donors, NAD or NADP as acceptor
Parent terms: is a oxidoreductase activity, acting on a sulfur group of donors
Child terms with annotated genes: dihydrolipoyl dehydrogenase (NADH) activity (1); glutathione-disulfide reductase (NADPH) activity (1); protein-disulfide reductase [NAD(P)H] activity (9)
Aspect: molecular function
Evidence codes: IEA electronic annotation

Genes annotated directly: enables, IEA (5):
DLD, GSR, TXNRD1, TXNRD2, TXNRD3

Further genes annotated to more specific terms (6):
- NXN (nucleoredoxin)
- PGK1 (phosphoglycerate kinase 1)
- SELENOT (selenoprotein T)
- TXN (thioredoxin)
- TXNDC17 (thioredoxin domain containing 17)
- TXNDC2 (thioredoxin domain containing 2)
